Sox1
Mus musculus (genes given as human orthologs), Harmonizome dataset JASPAR Predicted Mouse Transcription Factor Targets 2025

SRY (sex determining region Y)-box 1. This intronless gene encodes a member of the SOX (SRY-related HMG-box) family of transcription factors involved in the regulation of embryonic development and in the determination of the cell fate. The encoded protein may act as a transcriptional activator after forming a protein complex with other proteins. In mice, a similar protein regulates the gamma-crystallin genes and is essential for lens development. [provided by RefSeq, Jul 2008] (NCBI Entrez Gene Database, 6656)

Link: https://ncbi.nlm.nih.gov/gene/20664
Set type: transcription factor
Association: target gene-transcription factor associations predicted using known transcription factor binding site motifs
Measurement: association by computational motif search

Genes (2500):
VN1R5 SPIN2B PRAMEF7 SYCP3 OR5P2 PRL OR8K3 DEFA6 OR4C15 OR5B3 ZNF34 TAS2R14 OR4A16 ALYREF KLK1 KLRC1 OR14C36 MRGPRX1 SULT2A1 H2AL3 OR8G5 OR5H15 SLCO1A2 OR2AG2 FBXW12
IFNA7 SSX4B KRTAP4-3 SPOP POTEA SLC22A9 OR7E24 CLDN34 TAS2R10 FPR2 OR10AG1 RBMY1D PRSS2 OR7G2 OR5T2 OR8H3 VN1R4 KRTAP13-3 OR2D2 OR4C46 ZNF429 TRIM5 OR5AN1 OR10A3 OR5K4
CCL21 HSD3B1 MAGEA10 OR5AL1 OR14A2 KRTAP4-5 CWC22 OR4X2 PCDHB4 OR2AJ1 SERPINA3 OR4C6 OR7G1 CSTA OR5D3 OR7A17 OR5T3 OR52N2 PCDHB5 OAS1 EIF1AY KRTAP10-11 OR5D14 NLRP4 TAS2R13
OR4C16 CES2 OR4C11 LOC107987479 CLEC4C OR4D10 LILRB5 OR10H2 OR2L13 SPINK9 OR10Q1 OR5K3 H2BC13 CYP3A5 OR5D18 MSANTD5 OR2Y1 OR5AC2 CRISP3 OR4K15 CD200R1 ZNF780A ERMARD SIRPB1 OR4F17
MNDA SERPINB3 OR4L1 GBP6 FANCL TRIM6-TRIM34 OR10W1 OR9I1 LY6S PLSCR1 CHIA REG1B OR4B1 OR4C45 CLEC2D OR6C76 MAGEB6 OR7D4 CYP4F12 OR52N4 DEFB113 OR5L1 CCL23 OR8G3 DYNLT2
OR8D1 HAVCR1 OBP2B OR5B12 OR5I1 TCL1B PZP OR2H1 ZNF845 PHF11 ZNF561 OR5F1 CABS1 OR56A3 GZMB OR5K2 TIA1 NAT8 BPNT1 MMP12 AOC1 OR6C6 SERPINB6 UGT1A7 SPAM1
CPXCR1 OR8B12 ZNF775 ANKUB1 PCDHA4 ARHGEF6 SLFN12L IL22 OR5M9 ASB12 ACOT1 SERPINB9 LPA DMTF1 OR5M1 RDH16 OR2T5 ARHGEF33 PCDHB12 GAPDH OR8B3 CKS1B TMPRSS11F ENPP6 OR10G3
SPATA13 POT1 IFI44L RPE65 PPP4R3C OR51B6 CRB1 RHAG TMT1A SPATA31F1 PCDHA8 CXCL13 ALDH3B2 OR56B4 MED12 ECI2 PPT1 SEMA3E SLC27A2 OR11H4 ST20-MTHFS GPR22 ZPLD1 OR4F15 TRMT9B
RPL29 OR52A5 OR1Q1 RAG1 IFTAP MACC1 A2M ALKBH8 OR6C70 RCAN2 NUTF2 OR1J1 OR56B1 TENT5D AADACL4 RNASE3 ADAM20 ANG CXCL6 ZNF233 CHRNA1 MAPRE2 LRRC19 CST9L TCP10L
IFT56 ANKRD44 IL36RN CHCHD5 TAS2R46 ANTXRL PRPS1L1 MAGEB5 MS4A6A PHOSPHO2 CFAP210 CSNK2A2IP TGIF2LY OR6C1 ZNF12 OR5W2 EIF4A3 OR52E6 OR6B1 NMI FLG ACOT9 OR13A1 TRAT1 NNT
SLC19A1 BRINP3 ASH2L DNAH7 RAD21L1 CSTF2T SCG2 EFCAB7 IFI44 KRTAP5-2 GPA33 S100A9 EPYC PPEF1 GPR141 NDUFB11 OR6F1 OR4E1 PCDHGB7 FOXJ2 OR11H7 CYP4F8 OR10G9 CCNB3 GCG
RAMAC GFAP TTR S100A6 HEMK2 SLC13A1 GRIPAP1 OR2A1 DDI1 SFXN1 ATP5MGL VGLL1 STAB1 PRR23B RFPL4AL1 SLC7A8 KCNU1 SLC38A1 MRPL44 WDFY1 NEK4 SLC48A1 KRTAP24-1 FAM9B ENDOG
IDI2 KRTAP3-3 SLC1A7 REDIC1 PHKA2 OR56B2 IFNB1 HCLS1 SEC16B OR11A1 MRPS18A AGXT ANAPC7 PDZRN4 AKR1B10 GET1 BCL11B ACOD1 FAM151B OR8K5 EDN1 MEF2C ALDH3A1 PCYT1B KNG1
SAMD9L SLC6A20 KIF4B GLIPR1L1 STX19 BHMT OR4K2 COX10 FER SPMIP1 CACNB2 SOD3 LIPF CA2 NQO2 CDH19 TMPRSS11E ZBTB12 SRI NDUFS7 OR5M11 SEPTIN6 CHCHD4 TLN2 MRC1
CDH18 FUNDC2 MAGEB18 PCDHGA5 TMEM217 ATP10B EPS8 XCL1 ZKSCAN7 SYNDIG1 CDH15 EXOC4 DTHD1 NEK10 SMARCAD1 OR6C68 PTRH2 NUP160 SLC51B PRM2 CASP12 TTF1 ZC2HC1C ANGPT1 OR1N1
CCR1 RNASEH1 MELK KRTAP27-1 LARP7 INTS4 PTGR2 FPGT-TNNI3K CALCRL C1R KIF14 CP TMEM115 OR2W3 TEX13D MUSK UTP23 CPQ OR9K2 NLRP9 FPR1 H2BC4 A1CF LDHD VPS13B
PCDHB15 HOOK3 UCHL3 HDAC9 RBBP5 TAC4 OR12D3 OR6C74 ENO1 SERPINB1 WDR25 B3GALT2 PCDHGA2 ANKRD22 APOD KCNMB3 ERMAP TMEM35B PCDHA3 RUNX2 BRMS1L GFRAL ABHD16A TCEAL6 H4C15
TRMT10C KLHL25 CLEC10A DYSF APOL3 ZNF711 OR2K2 DMRTA1 CENPU BCL2A1 HINT3 RNASET2 MMRN1 DENND4A ADORA3 TMIGD3 CHORDC1 FAM90A19 WDR38 ZCCHC12 MTNR1A RIPPLY2 OR2T35 LRRC74A IL13RA2
MYLK3 BEX4 ZC3HC1 PCDHGB6 ASB11 CCDC57 ZBBX WWP1 SLC5A12 COX7A2L POLK TNFRSF10D CLDN16 NBAS NSMCE2 WASHC5 RBM41 TAAR5 SENP2 PIAS1 GOLGA8B HSF2 SPAG6 CATSPERG CLRN3
M1AP PMEL RERGL PDCD1LG2 TNFRSF17 SLC9B1 PSMD5 ATAD1 PKD1L1 NAMPT RDH14 PRC1 ABCA6 PCDHGA7 ORAI2 OR4D2 GPR37 LRRTM3 TMEM182 DSG1 SGF29 MAGEC3 DEFB135 NOTCH2 CFHR1
GOLT1A SAXO2 OR6C3 AMELX SCRN2 OR10X1 KBTBD6 BAAT UGT3A2 OR8D2 NUPR1 GAL3ST3 FAM107B GEMIN6 SLC4A10 NXPH2 IGFN1 KLRB1 TGM6 CTSE DMD SFT2D1 DENND1B LMO3 MTMR6
OR2T7 DNAH12 TMEM116 IMPG1 DEFB4B CENPE AWAT1 USP30 TUB PCDHB16 OTOA LRRTM4 CLPP OR51L1 SMIM30 NPVF NLRP14 TLR6 TRAM1L1 COX5B KHDC1L SAXO1 HUWE1 LRTM3 RAB44
TSC22D4 NFU1 GSTM1 PCDHA9 MAP3K20 IFIT3 OR2A14 AIM2 HIF1A GBP2 POU5F2 PAM16 TROAP PLA2G1B CD300LG FBXL5 ICAM2 NDC1 TANK TCHHL1 RNF5 FHIP1A CMTR1 PPM1L TLR3
TFEB PHTF2 PAX9 SMIM10L1 OR2L8 KRT28 OR6C2 CCZ1B OR1M1 PDILT CTXND1 PNPLA8 STK26 TAS2R3 ACSM4 ABCA9 PTPRQ NEUROD6 PCDHA13 OR4S2 DDI2 PCDHGB5 LOC112694756 SGCG ENTPD7
ERVFRD-1 ACTBL2 BNIP1 RBM25 FKTN EDA2R MYOD1 MTMR3 CLEC6A GPX8 ZDHHC4 TSPAN3 NUB1 HRNR MLC1 CCDC150 ITGB1 OR4D11 OR2V2 ATOSA NHLH2 SLC38A5 MED9 CYP2C18 KRTAP7-1
VWA5A PEX12 LAS1L RGS21 SPTBN4 SCPPPQ1 OVCH2 GRB14 ATAT1 CCNI BLMH PITRM1 PWWP3A CAVIN4 ASCL3 ANGPTL3 IL2 GRM5 SLC66A2 SMC5 LYZ FCRL1 RPN1 OR9G4 COQ6
TMCO4 OR51V1 NOX3 CBY2 FAM3B NOP58 SLC22A14 EPB41L3 DSG3 HS3ST1 SLC39A2 NUDCD3 MDM4 MMP8 FCHSD2 COG3 OR2I1 AHSP PLSCR4 SELENOT RHOC SACS TINAG KIAA1210 SMPDL3A
OMG DSG4 HIKESHI FBXO34 TNR DENND2D YJU2 MGA TENM2 FGFBP1 COL4A5 CCL3 JPT2 KXD1 FKBP8 ASF1A TMEM92 DNPEP CASD1 SNX9 OR6B3 LIPM TMPRSS15 NLRP1 CLDND1
SULT1E1 CERS2 FAM229B TUBE1 C1QTNF1 OR2J2 COX7C LRIF1 NUPR2 PNRC1 METTL26 OR5AS1 OR10A2 ELP2 PREX2 HMMR RESF1 CCDC88A MEI4 TMEM174 MGAT4C SYP OR4C3 MAPK10 ZNF292
UBE3D ASIC5 PTDSS1 GPR183 SPAG4 SOCS6 FOXJ3 CATSPER1 THOC7 TES CATSPERE OR51T1 AMTN CFAP57 EBNA1BP2 OR6K2 CD86 OR2A2 ZPR1 TSHB CSTPP1 METAP2 TCIM RFC4 EDEM3
DACT1 PIK3C2B BORCS5 COPS2 FCGR1A CSN1S1 COX17 CCDC181 CAMSAP3 DDX18 MS4A12 KRTAP5-11 GPN1 SLFN11 TBC1D19 FREM3 SPTLC3 SH2D1B EPCIP DHDDS AADAC OR3A1 KLF17 CRISP1 NAF1
RAET1E AQP4 SLCO1B1 TRAF6 COQ10B VCAN PCDHA5 ABCB1 CLDN17 SLC30A3 ZNF475 OCEL1 INS GPR34 MDH1B FASTKD2 ARL5B CFAP300 LAMA2 AGR3 THBS2 EFCAB5 ZNHIT6 GIMAP1 FLG2
OR2AK2 OR5V1 AGTR1 IL7R RPTN SF3A3 USP18 CTAG1B TET1 PFKFB4 SPATA31A1 FDCSP UNK PCM1 CREBZF PLAAT3 PECAM1 MILR1 CD320 GLMN ABCC2 TBC1D21 CPA4 PTPRC GPM6A
OGN ZNF536 ANKRD37 PMP2 SPTLC1 ANGEL1 COX7A2 PCDHGC3 ZNF652 PDGFRL SCN2A IL18RAP OR4F29 OR2T1 SOD2 ETFA SH2D4B CA1 DEFB125 BGLAP NLRP3 KCNG2 SCHIP1 ZNF605 HBZ
PNLIPRP2 OR51F1 SLC10A2 FAM13A FSCN3 SEMA4B MMP27 RHOBTB1 ATF7IP PRSS54 MYH15 RPGRIP1L TREM2 USPL1 TBC1D23 SERPINA7 SLC26A7 SLC7A13 NNMT PRRC1 IFIT1B SPIC SAMSN1 OR1A2 OR2W1
SCMH1 RTP4 OR10G6 KCTD18 TAF9 RAD17 OSBPL8 VEPH1 SPINK13 TGFBRAP1 AGTR2 DDX1 STRIT1 WASHC4 STYX YBEY KCNMB1 PLEKHA5 HLA-DMB DEFB105B CDK5 UPK1B CPA6 OR10A4 PPY
TMEM156 PTGES2 INSIG2 OOSP1 UCMA PRR5L ANKRD34B NXPE2 MPZ PGAP3 CFAP107 RPGRIP1 GPER1 E2F4 ZRANB3 RSBN1 FMN2 GSDMC RASL11A B3GALT5 PRSS55 NAPSA OR9Q1 GMNN GNRHR
KCNJ16 ZFAND1 TLR7 PLSCR5 OR4A15 REG1A RBM33-DT CAPSL AS3MT INSL5 JARID2 IZUMO1 HAGH OR52R1 PRPF19 OR2AP1 IRF2BP1 GPATCH2L TMEM94 OR6Y1 ARL8A PRR7 GSTT2 FGF14 LYRM9
BUB3 DDAH1 MTERF1 NLRC5 APCS KPNA2 NUP43 CXXC1 THSD7A MUC13 UBE2T NRP2 SYTL5 PLA2G4A LURAP1L SMOX ARHGAP25 PRMT9 P2RY10 OR52J3 LDHC TECRL SNX4 SLC26A5 NR2E3
TP53RK ABTB3 FANCM SPPL2A OR11G2 ZWINT TKTL2 OXNAD1 FAM167B IFI35 PLPPR2 BSN TCF7L2 CXCR6 CHRNA6 SPATA4 TCL1A AADACL2 CYP1A2 MSANTD2 VPS37C FUCA2 CEP170B NADK MGAM2
ASB9 IGSF11 NMD3 CCDC90B CRISP2 OR1S2 FAXDC2 TMEM207 PRLR AP5S1 ATP6V0D2 CDIN1 LYPLAL1 RBM19 LRRIQ1 LRRCC1 NDEL1 NODAL CIB3 CCL27 ATF3 TEN1 TOR1B GIMD1 CD209
PLS1 HSD17B6 SULT1C4 ABCD4 PLP2 MTMR2 PNISR LRP12 TMEM14C TBC1D1 ARHGEF11 WNK3 LNX1 CDHR3 CYCS FAM222B MOCOS ESS2 MFAP5 FAM177A1 CAPNS2 OSBP SND1 ASPSCR1 CRIPTO3
OR6A2 TRAPPC13 SHLD3 ASB6 H2BC1 SFTPA2 PTDSS2 CCDC93 ALPK3 GZMM MYO15B MRPL3 PMP22 GIMAP4 EFL1 HEXIM2 TMCO2 TAGAP OR5A2 ZIC3 OR7G3 SPICE1 HBE1 RIOX2 SCGB2A1
MAP1LC3A FGFR1 PCDHGA4 KLHL35 PCDHB6 CD300LF LRRN1 E4F1 PGP TARP ARTN RABIF TAAR8 IL18BP NID2 GINM1 PPIL4 TNP2 MKRN3 AP2S1 OR52N5 RAB3GAP1 DFFA CCDC25 UBXN4
LRRC9 GAP43 SFT2D2 RFX5 PLPPR5 KLKB1 PSMA7 PLEKHS1 DEFB132 OR51E1 SERPINI2 ATP8A2 CDKAL1 SRFBP1 RBM12B ALPK1 DCTN2 PARS2 UXT NAT10 ARL8B OR5M3 TREML4 RIOK2 KATNAL2
RNF121 XNDC1N IL19 ISG15 KLRK1 SCARA5 HBS1L ECHDC1 CD59 GPT2 EQTN KRT32 KIF18A METTL15 IL21 CERCAM SH2D1A MED10 BORCS8 WDR1 DEPDC1 YIPF6 RTP2 PRSS53 GPN3
DPEP3 ZXDC MS4A5 SLC12A3 ZNF519 DUT CCDC71L KANSL1 POMGNT2 SANBR ZFYVE27 NEU3 TMPRSS11D GPR157 FYB2 PRR18 CELA3A ADCYAP1 PI4K2A GABRR2 SBNO2 RARG STPG2 SVIP GNAT3
SASH3 TMEM60 ADGRF5 RCBTB2 GREM2 HTR1A ATP13A1 IZUMO3 OR5D16 STIM2 IRF9 MARCHF10 ARHGAP15 GTSF1 TRAF3IP2 SEPTIN7 PPP1R1C SEL1L2 SELE MUC15 OR13G1 KYAT1 HSBP1L1 IL23R CNBD1
TEX26 COPS3 LOC105378220 CCL5 FABP2 CYLC1 HELQ MRPS18C SPMIP10 SLC15A5 PSMB11 TPO NUBPL SNX13 GSTA5 DGAT2L6 GFM2 NSA2 UBL7 CD226 KNL1 PCDHGB4 SIPA1L1 TLR1 FNBP4
SLC35F5 E2F7 OPTC RMDN2 CDAN1 SYTL2 TFAP2D ARB2A CDCA7L SENP7 PGLYRP1 NAPG SOAT2 DTNA ADAMDEC1 FAM181A PAK1IP1 IFNLR1 CD96 RFX4 TERF1 CES3 ARID5B PARP9 SAXO5
LYG1 MYBPH TPP2 THEM4 PLAU KPNA7 ARPC1A MANEA SUSD5 YIPF1 FAIM PSMC1 SPINK14 AP5M1 PRKAA1 ARHGEF38 RABL2A NCR1 HNRNPC TRIM10 PTH2R CLEC4D ITIH2 MARCHF2 ST8SIA3
VXN HIGD1C SLC25A30 LYZL6 ATP5F1C FGB RNLS EHHADH EXOG RBM4B RNF32 MTERF3 BTN3A1 RNF151 RPS2 PET117 KAT14 METTL2B TTC23L SLC35E2B MFSD11 ATP5F1B GRXCR2 MRPS34 SHISA2
TEX47 SRGAP2 PPP1R42 GJE1 TTF2 LSM8 CD1D PWP1 DDC TRIM28 IL33 SYNJ2BP SUCLG1 PSMA8 AFF1 GPR142 CHMP4C C3 ADGRB1 LRRC43 SAMD15 MRPS22 CACNA1S TRIP4 DHX40
CIMIP7 CLTRN KANTR SNX2 LIPC CCDC172 LZTS1 NAALADL1 MBD4 SESTD1 MYO18A ZNF329 MRPL30 CTDSPL2 GALNT1 TUT7 BCAS2 SYT3 SLCO1C1 ANAPC15 TIMM21 OR9A4 CYB5B LINC02560 SEPTIN8
FMN1 TMEM129 OR8J3 PRNP VWA3B TMEM128 YPEL5 MIA GPR174 ZG16 SLCO6A1 FEM1C DPF1 SPINK1 MAT1A ZSWIM8 OR52E4 PRR11 SGSM3 PYCR2 ZG16B FMNL1 BANP ITCH VPS72
ATG14 CCDC169 DNASE2 CFAP73 ATXN7 KRTAP4-12 PKD2L2 RTCA CUL2 MTHFD1 SEM1 DNAJC10 RPUSD2 RPL10L PBLD RFTN2 ALOXE3 HAO1 EFCAB9 KLB NDP UGT1A3 POC5 PHF20 C1QTNF7
MKLN1 QTRT2 OR4Q3 SERPINA2 SAMD3 CCDC182 CSTL1 IL5RA CCDC17 SOX6 CS CD28 CTR9 PIK3CG LRRC61 TRHR PTPRB TAS2R39 SHROOM4 F5 PNKD HAVCR2 HAO2 XAB2 GC
BRF2 TP63 ZNF608 CATSPERQ DDX24 ABCC12 OSCAR TMEM200C PDZD9 NXT1 NAA15 KIFBP CDIPT XK TTC3 IRAG2 TG ACVR2B RORA RAD23A TOMM70 OR6K6 SCN3A PCSK2 SPMIP2
PIN4 AK7 DEFB110 GCC1 OXGR1 GAST MRPS2 ZNF521 DCBLD2 SULF1 RXFP1 HDHD5 HEMGN SLC9A7 STK35 DKC1 SLC35A2 LRRN3 CNTN5 IQUB DAW1 CDH9 PCSK1N ARSK SKIC3
PCDHGB1 MFSD2A EIF3CL ATP13A4 CTSG GLIPR1 SSUH2 TRAPPC11 RWDD4 SCN7A MPZL2 FIG4 SMIM11 RNF7 ACTR1B KRT39 DUSP19 NUP35 SPDYE21 MANSC4 PYROXD1 MGMT AKAP9 BPIFA2 CCNC
MRPS35 COG2 GMNC IGFL4 RNF212 STX6 CACNG3 MMP7 ZC3H7A OR2A5 DDIT4L MRE11 KIF20B SCGB3A2 RPP30 IVD PRKD2 PIK3C3 GNRH1 ERMN FRMPD4 RNASEL CNN1 TRAPPC4 ATP1A2
ASB8 AGMO TMEM69 ACCSL FANCB MOSPD2 PPP1R3A THOC2 LRRC2 FMR1NB PCGF3 XCR1 PSMB2 SMG6 DYNC2I2 CD2 QRSL1 RTN4IP1 PRIM1 NANS CCDC62 CYP2E1 CHRNB1 FGG ARL13A
AFF3 HPX LAPTM4A FNDC8 UGCG RB1CC1 CCL28 RNASE6 R3HDM1 ORAI1 CREB3L4 FRRS1 PINX1 RBM10 YJU2B PIGR IPO7 GAD1 STXBP4 IL6ST SACK1D PHOX2B FAM117A LGALSL SERPINA5
FAM234A CCDC66 CHCT1 OR6K3 OR2A25 SEMA3G OR5B21 MYO18B SUSD6 NME6 LGI3 MIURF HSD17B4 OR4D6 MAPKBP1 SLC17A6 UBASH3B MMD CYTIP GPNMB SGPP2 KIF1C-AS1 DPPA2 RTP1 RGS18
PLAC1 UQCRB PI16 RDH11 NUDT15 PCDHA2 TAB1 GLYATL3 FBXO48 LGALS3 CD81 FHIP2A CKMT2 PRPSAP2 ATP10D CDK4 STXBP5L CMBL RBMXL3 PTX4 CHCHD2 PRDX5 PCDHGA11 UBE2V2 TYK2
NDUFA12 DGLUCY PM20D1 PROZ OLFM4 MRPL33 PERM1 FMO3 KCTD19 HACD4 CPNE7 SNTN CBX5 UBP1 SLC25A31 PPM1F NEMF IL20RB PRSS51 GCM1 CTAGE9 MTM1 BRDT TRNT1 VIT
NIT2 OIP5 MIA3 MTRR NUSAP1 PELI1 SACK1E F7 SUSD4 SERPINB10 UNC13D TAAR1 SPINT4 CUZD1 CPA5 DHRS7C VPS39 TRIOBP SLC12A5 PLEKHA8 MRPL40 BUD13 CBLIF TMEM91 APOO
ACE2 PNMA6F PPHLN1 ZCRB1 DNAJC19 MPC1L GPR171 SNED1 OR13F1 ID2 CIMIP1 EPRS1 CDK17 SUPV3L1 SLC35F1 PNN SETDB2 KBTBD4 NDUFS3 RPS17 DMAP1 MAML2 PALM2AKAP2 ZFP57 PDPK1
OR5A1 NRAS ALDH1A1 SLAMF6 PCDHA11 SLC52A3 GPR158 NOD2 PLA2G7 SRPX2 GNGT1 CD7 EPGN SLC5A9 PRKAR1B SYCP2 LRIG3 SCML2 CRACD TDRD12 FAM236B FASLG ALG3 EEF1AKMT4 MGST1
MTRES1 ELMOD3 RETSAT HES6 TMTC3 NR2F2 CTNNA3 ZNF791 ZNF627 RBP1 ACTMAP CNOT6 PLPP6 CRYBB2 NSUN3 EIF4E PKN1 SEPSECS APAF1 CCN2 NR1I3 TAS2R16 LAIR1 ERGIC3 TERT
KCNE4 TMEM160 RPL15 OR8A1 TM2D1 ARR3 GRIN2D RYK ANKEF1 TMEM219 GOLGA3 CMC2 CENPN SBDS ITSN2 CLCNKA ETV3L TMED2 TAS1R3 IFT38 DRD4 OR52I1 UBE4A KRT222 ZNF582
CARMIL3 ERCC3 OR2T6 SEC11C CCR3 FAM170A RPS6KA6 DACH2 FOXRED1 MTG2 SPATA31G1 SNX8 GUF1 SYCE1 SLC17A5 CCDC39 PFDN1 EBAG9 FRMD4A CKLF CAPN6 WARS1 PARK7 MAB21L2 MVB12A
TEFM REP15 MCOLN1 FDX1 SLC39A1 VANGL2 TAAR2 NME7 DNAH10 PCDHA10 KRT2 SHPK CHN1 TBCE PLEKHO2 TMEM260 LIG4 ABHD13 AIF1L CXCL17 IDH3A HAUS5 TRIML2 TIMP1 CETN2
RBM22 OR4K1 ZNF213 MFF CCR9 TBC1D8B CST11 NEURL3 TUBB6 ZNF397 FOXL1 CYP26B1 KRABD1 PGR IGFBPL1 AICDA CLPS ENAM SLC9A9 KLHDC9 CCDC78 HHLA1 FTH1 DCAF7 LRRC20
NBEAL1 CFAP44 DYNC2LI1 SNX30 GPHN TOGARAM2 G2E3 APOOL DRP2 ACTL7A SLC43A3 TCTN2 DCTN5 PALB2 ASPN PRKCI RBM3 LZTR1 OR10S1 HOATZ MED13 MPIG6B SGTA ACER3 SNAPC5
WDR11 POM121L2 SMIM43 VWA2 ERAP1 PSMC3 SNRPA LEAP2 GPCPD1 GALR3 VSIG10 OR51E2 CPNE4 SPOCK3 NUP107 WDR47 SLC25A21 HMCN1 WDR35 CD109 MLXIP CHPF2 PSPN OR4N5 AKIP1
DENND2B BFAR P2RY14 GOT1L1 RTTN TMEM209 SSMEM1 NDUFS8 TMOD1 RAG2 B4GALT3 ESR2 HEXA PGCKA1 DLK1 MEST TRAPPC5 GIPC1 RBMX2 TMEM71 ACSBG1 VCPKMT OPN5 TSSK6 OR4A47
TMEM225 PLEKHG4 ZNF239 MAP2K2 HDDC2 SYSRN OR1D2 CHAC2 CCDC24 SNRNP48 LY9 OGT NEURL4 VWA5B2 MCEMP1 OMD CAPZA3 GLTPD2 HAS3 ANXA10 TMIGD1 ATG4C NFKBIZ SHOC1 FSHB
OR6N1 ANXA13 GPR88 SLC2A10 MALT1 KISS1 AQP8 MMP1 PRKCSH KLHL31 SAMM50 NCEH1 NIPSNAP3A QARS1 GNA12 NEDD4L ARMC2 SLC22A2 ZNF44 CEACAM21 TMEM40 ERICH2 ZNF721 AGMAT RGS8
ADRM1 ZNF724 ZNF532 GLYAT B4GALT4 HDHD2 CENPP SLC30A9 OR9Q2 EFR3A RIBC1 SMC1A HERC4 HEPACAM2 VPS50 UBLCP1 POU6F2 HRH4 FMNL3 CABIN1 CDKL1 TSPO2 DNM1L QRFPR LAMB3
KPTN ETS1 SCP2D1 HCFC1R1 GTF2H2C TCP11L2 DHRS7B ALG13 UTY RHBDD1 MYH8 ANXA3 FGL2 STEAP4 OR4K5 ECM1 CTC1 NARS2 LTA4H TBCEL EPC1 DSCAM FILIP1L STK39 CKAP5
USP25 GPR61 LLPH TRIM7 SERINC5 DYNLT1 LAMTOR4 MMAB BCKDHB PAIP2B SLC36A4 NUP42 MS4A2 MTLN H3-4 NEUROD4 NYAP2 KRT71 ANKHD1 PYCARD CASP1 NDUFAB1 NUDT19 ARAP2 CWC25
CPSF3 ERI2 REXO5 SHC1 ACY3 ACTL10 WDR43 PHF20L1 FAM53A ACTRT3 OR4P4 AURKA CSTF1 VPS33B TSHR MORC2 SLC9C1 TMEM223 FBXW2 ALDH1B1 SPATA17 TYR THUMPD1 ABHD10 NCAPG
GJD4 ATG7 LIN7C MYCT1 FLNC HACE1 PCDH12 KRT12 MIPEP NPRL3 CCL20 KLHL40 EIF1B RBP3 CAMKV TNPO2 NUP214 PLXNA2 CLEC4G CCL8 CTNNBIP1 FYB1 UMOD TRIM23 RWDD3
RASD1 SERPINB8 IL11RA FTSJ1 F2RL2 CNTF IQCB1 PCDHGA10 ZMYM1 OTOP1 TNFRSF11A ANXA11 OR5J2 GZMA RCAN1 PIGO ARPC2 OR13C8 DHRS9 TBR1 APOM ODAM ACSM1 STX18 PNLDC1
ASPG ACADL MIB1 ICOS MAP4K2 LZTS2 STYXL1 MDH2 CNOT7 DHRS1 NOP9 FAM162B OLFM3 AKAP14 SQLE PHEX YPEL1 THBS4 OR5C1 N4BP2 HMGN3 MROH7 TBC1D12 PIMREG TOP3B
PGGHG JMJD1C TSPOAP1 MROH1 MTRF1 TFEC CRYGB MAGOHB NEK3 KLHL9 MRPL13 PLN STAP1 TSLP CXCL3 VPS11 TUBA3C FKBP5 OGDHL SUCNR1 CLEC4F DEFB136 TMEM39B DDX23 MRPS6
SLC5A3 CSE1L GLO1 BPIFB3 BPIFA3 ZCWPW2 GOSR2 HOOK2 CFAP70 CCDC178 CENPA SMIM8 NFATC2IP BTF3L4 GAS2L1 MICA ZDHHC20 ZKSCAN1 S100A3 KATNBL1 DCPS FTO COX6A2 PRORP CDK19
ALDOB TTI2 UCKL1 PSMD6 ZNF892 IL1R1 C1QTNF5 MAP3K13 IL1RAP NFKBIB TCAF2 MNS1 UBXN8 PRKCQ TPRG1 TMEM167A POLI WNT8A PCP4L1 ACTC1 METAP1 MRTO4 BBS10 ANAPC1 FAM240B
CXCR5 OR13C3 TNFSF18 CNGB3 TMEM177 ANKRD55 PROSER3 HSPB6 RIT2 BBS5 DNAJB1 TECR PPP2R3C CCL4L2 GBP4 OR52B4 PCDHB3 LCE7A MOV10L1 POLR3K CTDSP1 DCP1B JRKL DDX27 SMIM31
TMEM35A ATF7IP2 ATIC PLTP THNSL1 ENKUR FSD1 MRPS9 BCL2L15 GSDMA USP7 MTHFD2L NAP1L3 ISOC2 AURKC VPS36 MYO1F HPS3 CCDC188 GGH ADCY10 KHDC3L ZUP1 FIS1 CAPZA1
POLDIP2 VMA12 GGT5 WASL-DT TRIM47 DNAH5 PUM1 FER1L5 SLC44A2 OR8I2 PIGS RTN2 PIWIL4 DCUN1D1 PHGDH PATJ IFT22 MMP13 DENND4B NOXRED1 SRP54 ZNF606 UBTFL1 RARA NLRP12
DYRK1B LINC02610 BSND KLHL41 SCG3 SLC30A8 HMGCS2 PTPN21 DPP10 ARMCX4 PRR14 GAPT DRC5 SELENOS NONO FETUB PARP11 PCDHGA1 ADGRG4 PRSS23 MECR NICN1 ADAT1 ATP6V1B2 SNCA
RUBCNL ATP6AP1 CTNND1 CFAP65 ACOT8 ZSWIM3 KLHL4 MRPL9 MYADML2 KITLG SLC17A8 KY ZNF420 DEFB124 MC4R MEX3B TASOR ZC2HC1A HEATR9 MTPAP IPO4 SEPTIN14 LMF1 DNAJB6 OR52D1
FHL2 USP51 TPST1 FBXO38 PGK1 TTLL6 ZNF778 PABPC5 STAMBPL1 SMTNL2 TMEM135 TRUB1 SPMIP3 IGSF23 ATP6V1G2 EML4 NUDT17 LTO1 TEX29 MICAL3 SCML4 APBA3 MRPL54 ZNF346 DDX4
BUB1 A1BG TMEM63C TRIM42 NFE2 FAM161B PPM1H ZNF541 C4A SERPINC1 BTNL2 RPLP1 FUBP1 DNAJB4 ABCB7 TBC1D9 L3MBTL4 ZC2HC1B CALHM5 OR14J1 ATP6V0E2 PI15 GTF2B WBP2NL C4BPA
ARPP19 NEMP2 DSG2 RHOT1 ZSCAN5B RSPO3 TFAP2B SLC25A2 LANCL2 ALX3 SH3BGRL2 DAPK2 UNC5CL ZFP41 ITGB3 ZP4 TRIM43B CTXN3 SPAAR LMNB2 LGSN KIN PRMT2 SRSF5 KRTAP13-2
ARHGAP36 PGLYRP4 FRS2 SLC22A16 KIAA1549 DCXR PIP4P2 MED23 UBQLN2 CALD1 SSX2IP PPEF2 MSANTD3-TMEFF1 TRDMT1 SMCO3 LAG3 ALLC MPEG1 CACNA2D3 APOA1 CCDC22 IBSP UBE2L6 KDM6A ARHGAP22
MMP11 HTATIP2 THYN1 ACAD8 TTPA TRAPPC8 IPMK TMA16 OAZ3 TARS2 OR6C65 WSCD1 RGS4 SPATA46 RNASE9 CDH17 PARM1 ZSWIM7 PITX1 TXK PMS1 ORMDL1 CYB561 LMNB1 PTCD3
OR9H1 CD163L1 AMPH RAP1GDS1 CPE ACBD6 PCK2 ANGPTL1 ITGA9 WFDC5 EYA1 HNRNPF PCDH20 APOF WASL ITIH5 TBXAS1 CREBL2 RAP2B MORN4 SYNE1 COL3A1 CCDC196 TMPRSS3 PRKAG2
